Organism: Canis lupus familiaris
Source: Gene Ontology annotations
Aspect: biological process
Evidence codes: IBA biological aspect of ancestor; IEA electronic annotation

Genes annotated directly (2):
- FITM2 (fat storage inducing transmembrane protein 2): involved in, IBA
- FITM1 (fat storage inducing transmembrane protein 1): involved in, IBA

Genes annotated directly: involved in, IEA (23):
- ATP13A2 (ATPase cation transporting 13A2)
- ACOXL (acyl-CoA oxidase like)
- SURF4 (surfeit 4)
- ACOX2 (acyl-CoA oxidase 2)
- PNPLA4 (patatin like phospholipase domain containing 4)
- ANGPTL3 (angiopoietin like 3)
- ACOX3 (acyl-CoA oxidase 3, pristanoyl)
- ADCK1 (aarF domain containing kinase 1)
- CCDC127 (coiled-coil domain containing 127)
- RAB30 (RAB30, member RAS oncogene family)
- USF1 (upstream transcription factor 1)
- OR10J5 (olfactory receptor 10J5)
- ABCB11 (ATP binding cassette subfamily B member 11)
- TLCD2 (TLC domain containing 2)
- TLCD1 (TLC domain containing 1)
- SAR1B (secretion associated Ras related GTPase 1B)
- ABHD8 (abhydrolase domain containing 8)
- USF2 (upstream transcription factor 2, c-fos interacting)
- ACOX1 (acyl-CoA oxidase 1)
- NR1D2 (nuclear receptor subfamily 1 group D member 2)
- APOA4 (apolipoprotein A4)
- ABCB4 (ATP binding cassette subfamily B member 4)
- HPS6 (HPS6 biogenesis of lysosomal organelles complex 2 subunit 3)

Genes annotated directly: involved in, IBA; IEA (11):
ABHD4 ABHD5 CLN8 PNPLA1 PNPLA2 PNPLA3 PNPLA5 TLCD3A TLCD3B TLCD4 TM6SF2

Further genes annotated to more specific terms (73):
A0A8I3NLS7, A0A8I3Q0K3, A0A8I3QII0, ABCA1, ABCA5, ABCD1, ABCG1, ABCG4, ABCG5, ABCG8, ANGPTL4, ANGPTL8, APOA1, APOA2, APOA5, APOB, APOC2, APOC3, APOC4, APOE, C1QTNF3, CYP39A1, CYP7A1, CYP7B1, DCTN1,
DGAT1, DGAT2, EHD1, ENPP7, EPHX2, FBN1, GPIHBP1, HNF4A, HSDL2, INS, LAMTOR1, LDAH, LDLRAP1, LIMA1, LIPC, LIPG, LOC607038, LPL, LRP5, MED13, MTLN, MTTP, MYLIP, NPC1, NPC1L1,
NR1D1, NR1H2, NR1H4, ORMDL1, ORMDL2, ORMDL3, OSBPL10, OSBPL11, OSBPL1A, OSBPL9, PLA2G10, PLA2G12B, PLPP6, PNLIPRP3, PNPLA8, RAB18, RCN3, RILP, RTN4, SOAT1, SOAT2, TTC39B, TTC39D

GO term: lipid homeostasis
Any process involved in the maintenance of an internal steady state of lipid within an organism or cell.
Identifier: GO:0055088
Parent terms: is a chemical homeostasis
Child terms with annotated genes: fatty acid homeostasis (7); acylglycerol homeostasis (23); phospholipid homeostasis (12); sterol homeostasis (53); intracellular sphingolipid homeostasis (7)
